Gene list: Melanoma A-375 BTO:0002806 SDC Rep3
Species: Homo sapiens
Database: Enrichr library ProteomicsDB 2020
Set type: proteins with high abundance in a cell line or tissue by mass spectrometry
Resource: https://www.proteomicsdb.org/

Genes (148):
SLCO4A1, EEF1D, EVI5, RBBP7, CFL1, PARK7, CD99, TPCN1, ENG, MAFK, CDH13, TPD52L2, ARHGDIA, FBXO11, GPRC5A, TSC22D1, MAFF, TIMM22, PLXNA2, XPA, ATAD3A, GTF2IRD1, KCNK1, NAP1L1, FCER1G,
NDEL1, ECE1, AGTRAP, PLA2G4A, UQCRH, SLC38A5, SLC7A2, DAP, SIK2, BANF1, RBMS2, VASN, UGT8, PSMB7, LIMCH1, YBX1, BAG1, PTMS, SUMO2, SORBS2, TNRC6C, PHGDH, UBQLN2, PRDX1, PLS3,
CRIPT, PC, PSPH, NDFIP1, B4GALT1, RPLP0, TBX3, ADARB1, SAR1B, RTN3, ITGB8, RGL2, RAB31, REST, TUBA4A, CPS1, SREBF2, TM4SF1, FAAP100, DUT, TUBB8, TMEM237, NNT, LARP6, BTF3,
CD59, CAST, YWHAB, TKT, NAF1, TMEM50A, MAPK1IP1L, KYNU, EIF2S3, PCSK9, H1-5, PHF21A, CLGN, TNRC18, TRERF1, SUB1, DHFR, BASP1, PDLIM5, ADGRE5, ARHGAP39, CD55, KDM6A, CLDN1, ERGIC1,
CSRP1, GDA, SLC7A5, ADAT1, TTC21B, AHDC1, RPL26, USP40, C12orf57, LYST, SOD2, TXN, CCDC127, SENP6, LMTK2, PTGES, POLI, UBL7, PHF12, LATS1, SNX14, CASZ1, BARD1, TOMM6, ZBTB2,
MANSC1, STARD13, CBFA2T2, HTRA1, KRT7, BCOR, GNG12, ALDOC, KRT17, MTCH2, EPC1, CISD1, PAIP1, GCHFR, FLNA, HSPE1, CSPP1, INO80C, EEF1B2, PACSIN3, FDPS, PDE3A, CHST14
